monounsaturated fatty acid biosynthetic process
Canis lupus familiaris, Gene Ontology annotations

The chemical reactions and pathways resulting in the formation of monounsaturated fatty acid.

Identifier: GO:1903966
Synonyms: monounsaturated fatty acid anabolism; monounsaturated fatty acid biosynthesis; monounsaturated fatty acid formation; monounsaturated fatty acid synthesis
Parent terms: is a fatty acid biosynthetic process
Aspect: biological process
Evidence codes: IEA electronic annotation

Genes annotated directly (1):
- SCD (stearoyl-CoA desaturase): involved in, IEA
